microRNA set: regulation of BMP signaling pathway (GO:0030510)
Species: Homo sapiens
Database: miEAA, GO Annotations indirect mature

microRNAs (462):
hsa-miR-192-5p hsa-miR-6895-5p hsa-miR-4266 hsa-miR-4517 hsa-miR-548ad-5p hsa-miR-3175 hsa-miR-483-3p hsa-miR-6821-5p hsa-miR-150-3p hsa-miR-301b-3p hsa-miR-6088 hsa-miR-8085 hsa-miR-4685-3p hsa-miR-10a-5p hsa-miR-548s hsa-miR-1910-3p hsa-miR-5189-5p hsa-miR-548au-5p hsa-miR-6865-3p hsa-miR-106a-5p hsa-miR-4679 hsa-miR-4524b-3p hsa-miR-6849-3p hsa-let-7a-3p hsa-miR-7515
hsa-miR-150-5p hsa-miR-8073 hsa-miR-548a-5p hsa-miR-7852-3p hsa-miR-4729 hsa-miR-577 hsa-miR-548o-5p hsa-miR-4503 hsa-miR-4287 hsa-miR-432-3p hsa-miR-361-3p hsa-miR-1976 hsa-miR-548ap-5p hsa-miR-4447 hsa-miR-206 hsa-miR-4472 hsa-miR-4770 hsa-miR-181d-3p hsa-miR-19b-3p hsa-miR-631 hsa-miR-1233-3p hsa-miR-101-3p hsa-miR-557 hsa-miR-1225-3p hsa-miR-3679-3p
hsa-miR-7156-5p hsa-let-7c-5p hsa-miR-6799-5p hsa-miR-6890-3p hsa-miR-6132 hsa-miR-548av-5p hsa-miR-940 hsa-miR-9-5p hsa-miR-2355-5p hsa-miR-6860 hsa-miR-6744-5p hsa-miR-665 hsa-miR-545-3p hsa-miR-520d-5p hsa-miR-8054 hsa-miR-6508-3p hsa-miR-181b-2-3p hsa-miR-548j-5p hsa-miR-4421 hsa-miR-199b-5p hsa-miR-3187-5p hsa-miR-5787 hsa-miR-30c-2-3p hsa-miR-889-3p hsa-miR-5003-3p
hsa-miR-6891-5p hsa-miR-5699-3p hsa-miR-885-5p hsa-miR-4793-3p hsa-miR-4426 hsa-miR-548ae-5p hsa-miR-4423-3p hsa-miR-4755-5p hsa-miR-3620-3p hsa-miR-1193 hsa-miR-548ah-5p hsa-miR-181a-5p hsa-miR-186-3p hsa-miR-660-3p hsa-miR-4709-5p hsa-miR-7160-5p hsa-miR-4742-3p hsa-miR-142-3p hsa-miR-7151-3p hsa-miR-558 hsa-miR-6758-5p hsa-miR-6895-3p hsa-miR-4668-5p hsa-miR-6807-5p hsa-miR-6780a-5p
hsa-let-7b-3p hsa-miR-4295 hsa-miR-1292-3p hsa-miR-130b-3p hsa-miR-4276 hsa-miR-34a-5p hsa-miR-153-5p hsa-miR-6792-3p hsa-miR-149-5p hsa-miR-450a-1-3p hsa-miR-449c-5p hsa-miR-4701-5p hsa-miR-1305 hsa-miR-149-3p hsa-miR-3606-5p hsa-miR-181b-3p hsa-miR-122-5p hsa-miR-5696 hsa-miR-3910 hsa-miR-4632-3p hsa-miR-5582-5p hsa-miR-221-5p hsa-miR-129-5p hsa-miR-4650-5p hsa-miR-4291
hsa-miR-4652-3p hsa-miR-4677-5p hsa-miR-6788-5p hsa-miR-4670-3p hsa-miR-3173-3p hsa-miR-623 hsa-miR-302f hsa-miR-6887-5p hsa-miR-4435 hsa-miR-21-3p hsa-miR-4743-3p hsa-miR-584-5p hsa-miR-20b-5p hsa-miR-6750-3p hsa-miR-6792-5p hsa-miR-4789-3p hsa-miR-3122 hsa-miR-4643 hsa-miR-198 hsa-miR-6732-3p hsa-miR-627-3p hsa-miR-5088-3p hsa-miR-3682-3p hsa-miR-96-5p hsa-miR-548aq-5p
hsa-miR-450b-5p hsa-miR-526b-3p hsa-miR-183-3p hsa-miR-24-3p hsa-miR-1296-3p hsa-miR-3918 hsa-miR-3189-3p hsa-miR-548ar-5p hsa-miR-140-3p hsa-miR-300 hsa-miR-6777-3p hsa-miR-4516 hsa-miR-6842-3p hsa-miR-548at-5p hsa-miR-6782-3p hsa-miR-7106-5p hsa-miR-4695-5p hsa-let-7f-5p hsa-miR-33a-5p hsa-miR-3140-3p hsa-miR-6870-5p hsa-miR-219b-3p hsa-miR-30e-3p hsa-miR-6749-3p hsa-miR-3689f
hsa-miR-1255b-5p hsa-miR-30d-3p hsa-miR-6781-5p hsa-miR-6849-5p hsa-miR-4478 hsa-miR-6858-3p hsa-miR-3652 hsa-miR-6073 hsa-miR-4452 hsa-miR-6779-5p hsa-miR-6878-5p hsa-miR-19a-3p hsa-miR-1249-5p hsa-miR-1258 hsa-miR-524-5p hsa-miR-4762-5p hsa-miR-381-3p hsa-miR-4457 hsa-miR-509-3p hsa-miR-451b hsa-miR-128-2-5p hsa-miR-4505 hsa-miR-34b-5p hsa-miR-6743-5p hsa-miR-548ab
hsa-miR-93-5p hsa-miR-378a-5p hsa-miR-4475 hsa-miR-34a-3p hsa-miR-378g hsa-miR-10b-5p hsa-miR-6789-5p hsa-miR-7975 hsa-miR-3135b hsa-miR-4524a-3p hsa-miR-3667-3p hsa-miR-144-5p hsa-miR-4420 hsa-miR-6843-3p hsa-miR-4434 hsa-miR-6848-3p hsa-miR-4272 hsa-miR-4716-3p hsa-miR-302a-5p hsa-miR-7159-5p hsa-miR-942-5p hsa-miR-6862-3p hsa-miR-4726-5p hsa-miR-4458 hsa-miR-301a-3p
hsa-miR-5579-5p hsa-miR-4662a-5p hsa-miR-27a-3p hsa-miR-429 hsa-miR-3127-3p hsa-miR-7856-5p hsa-miR-6856-5p hsa-miR-559 hsa-miR-506-3p hsa-miR-106b-3p hsa-miR-5193 hsa-miR-892b hsa-miR-616-3p hsa-miR-6784-3p hsa-miR-6778-3p hsa-miR-6813-5p hsa-let-7b-5p hsa-miR-6731-5p hsa-miR-4796-3p hsa-miR-593-3p hsa-miR-3689a-5p hsa-miR-640 hsa-miR-26b-5p hsa-miR-3689b-5p hsa-miR-1910-5p
hsa-miR-6722-3p hsa-miR-375-3p hsa-miR-6808-5p hsa-miR-6085 hsa-miR-6884-5p hsa-miR-15b-3p hsa-miR-29a-5p hsa-miR-744-3p hsa-miR-6501-5p hsa-miR-5692a hsa-let-7a-5p hsa-miR-4302 hsa-miR-6818-3p hsa-miR-211-5p hsa-miR-575 hsa-miR-3164 hsa-miR-548b-5p hsa-miR-548c-5p hsa-let-7i-5p hsa-miR-6883-5p hsa-miR-7845-5p hsa-miR-4677-3p hsa-miR-5698 hsa-miR-130a-3p hsa-miR-1208
hsa-miR-3913-5p hsa-miR-615-3p hsa-miR-505-3p hsa-miR-3190-5p hsa-miR-26a-1-3p hsa-miR-466 hsa-miR-3929 hsa-miR-4684-5p hsa-miR-6736-5p hsa-miR-766-3p hsa-miR-181b-5p hsa-miR-6795-5p hsa-miR-6512-3p hsa-miR-6888-5p hsa-miR-6835-3p hsa-miR-1909-3p hsa-miR-215-5p hsa-let-7g-5p hsa-miR-33b-5p hsa-miR-548ay-5p hsa-miR-548l hsa-miR-6797-5p hsa-miR-17-5p hsa-miR-6840-3p hsa-miR-588
hsa-miR-3159 hsa-miR-6513-5p hsa-miR-7-5p hsa-miR-541-5p hsa-miR-7111-5p hsa-miR-4500 hsa-miR-1322 hsa-miR-6760-3p hsa-miR-4273 hsa-miR-3189-5p hsa-miR-4314 hsa-miR-3609 hsa-miR-6742-3p hsa-miR-6790-3p hsa-miR-1-3p hsa-miR-200c-3p hsa-miR-3666 hsa-miR-3681-5p hsa-miR-4691-5p hsa-miR-3689e hsa-miR-6821-3p hsa-miR-548w hsa-miR-548y hsa-miR-5583-3p hsa-miR-4264
hsa-miR-612 hsa-miR-183-5p hsa-miR-6893-5p hsa-miR-2682-5p hsa-miR-103a-2-5p hsa-miR-507 hsa-miR-647 hsa-miR-29a-3p hsa-miR-152-5p hsa-miR-200b-3p hsa-miR-3680-3p hsa-miR-548as-5p hsa-miR-128-1-5p hsa-miR-6820-3p hsa-miR-124-3p hsa-miR-548am-5p hsa-miR-1287-5p hsa-miR-4486 hsa-miR-383-3p hsa-miR-199b-3p hsa-miR-3668 hsa-miR-564 hsa-miR-4728-5p hsa-miR-6845-3p hsa-miR-204-5p
hsa-miR-4667-3p hsa-miR-199a-5p hsa-miR-508-5p hsa-miR-4701-3p hsa-miR-106b-5p hsa-miR-4803 hsa-miR-155-5p hsa-miR-605-3p hsa-miR-3124-3p hsa-miR-653-3p hsa-miR-1262 hsa-miR-203a-5p hsa-miR-194-3p hsa-miR-7162-3p hsa-miR-3689c hsa-miR-3187-3p hsa-miR-1273h-5p hsa-miR-98-5p hsa-miR-106a-3p hsa-miR-20a-5p hsa-miR-6507-5p hsa-miR-3714 hsa-miR-3689a-3p hsa-miR-6720-5p hsa-miR-6785-5p
hsa-miR-212-5p hsa-miR-1272 hsa-miR-548ak hsa-miR-4797-3p hsa-miR-1285-3p hsa-miR-143-3p hsa-miR-1255a hsa-miR-4647 hsa-miR-4714-3p hsa-miR-935 hsa-miR-548d-5p hsa-miR-1295b-3p hsa-miR-4779 hsa-miR-5703 hsa-miR-3202 hsa-miR-4640-5p hsa-miR-6776-5p hsa-let-7d-5p hsa-miR-122b-3p hsa-miR-30b-3p hsa-miR-6794-5p hsa-miR-4430 hsa-miR-30a-3p hsa-miR-4284 hsa-miR-5006-3p
hsa-miR-6894-5p hsa-miR-4529-5p hsa-let-7f-1-3p hsa-miR-548k hsa-let-7e-5p hsa-miR-670-3p hsa-miR-6499-5p hsa-miR-485-5p hsa-miR-887-5p hsa-miR-6739-3p hsa-miR-30c-1-3p hsa-miR-455-3p hsa-miR-4662b hsa-miR-4780 hsa-miR-124-5p hsa-miR-34c-3p hsa-miR-6825-5p hsa-miR-6509-3p hsa-miR-548bb-5p hsa-miR-186-5p hsa-miR-3689b-3p hsa-miR-4666a-3p hsa-miR-136-3p hsa-miR-4782-3p hsa-miR-548h-5p
hsa-miR-519d-3p hsa-miR-103a-3p hsa-miR-6780b-3p hsa-miR-5197-5p hsa-miR-335-5p hsa-miR-454-3p hsa-miR-4433a-3p hsa-miR-4533 hsa-miR-4446-5p hsa-miR-3661 hsa-miR-4688 hsa-miR-6511a-5p hsa-miR-6733-3p hsa-miR-7844-5p hsa-miR-6836-5p hsa-miR-98-3p hsa-miR-412-3p hsa-miR-2392 hsa-miR-6756-3p hsa-miR-3691-5p hsa-miR-23a-3p hsa-miR-504-3p hsa-miR-4723-5p hsa-miR-548i hsa-miR-421
hsa-miR-181a-2-3p hsa-miR-4438 hsa-miR-593-5p hsa-miR-4289 hsa-miR-4676-5p hsa-miR-125b-5p hsa-miR-7977 hsa-miR-661 hsa-miR-6747-3p hsa-miR-202-3p hsa-miR-199a-3p hsa-miR-34b-3p
